oxidoreductase activity, acting on the CH-OH group of donors, oxygen as acceptor
Pseudomonas aeruginosa PAO1, Gene Ontology annotations

Catalysis of an oxidation-reduction (redox) reaction in which a CH-OH group acts as a hydrogen or electron donor and reduces an oxygen molecule.

Identifier: GO:0016899
Parent terms: is a oxidoreductase activity, acting on CH-OH group of donors
Child terms with annotated genes: D-arabinono-1,4-lactone oxidase activity (1); (S)-2-hydroxy-acid oxidase activity (1)
Aspect: molecular function
Evidence codes: IEA electronic annotation

Genes annotated directly (1):
- PA5327 (oxidoreductase): enables, IEA

Further genes annotated to more specific terms (1):
glcD
